Organism: Xenopus laevis
Source: Alliance of Genome Resources disease annotations
Evidence codes: IEA electronic annotation

Associated genes (2):
- irf2bp2.L (interferon regulatory factor 2 binding protein 2 L homeolog): implicated via orthology, IEA based on IRF2BP2 (Hsa)
- irf2bp2.S (interferon regulatory factor 2 binding protein 2 S homeolog): implicated via orthology, IEA based on IRF2BP2 (Hsa)

Disease: common variable immunodeficiency 14
A common variable immunodeficiency that has material basis in heterozygous mutation in the IRF2BP2 gene on chromosome 1q42.
Identifier: DOID:0081156
Synonyms: CVID14; IRF2BP2-RELATED CONDITION
Parent terms: is a autosomal dominant disease; is a common variable immunodeficiency
